Organism: Canis lupus familiaris
Source: Gene Ontology annotations
Aspect: biological process
Evidence codes: IEA electronic annotation

Genes annotated directly (1):
- PDGFRA (platelet derived growth factor receptor alpha): involved in, IEA

GO term: platelet-derived growth factor receptor-alpha signaling pathway
The series of molecular signals initiated a ligand binding to an alpha-type platelet-derived growth factor receptor (PDGFalpha) on the surface of a target cell, and ending with the regulation of a downstream cellular process, e.g. transcription.
Identifier: GO:0035790
Synonyms: alphaPDGF receptor signaling pathway; PDGF receptor-alpha signaling pathway; platelet-derived growth factor receptor-alpha signalling pathway
Parent terms: is a platelet-derived growth factor receptor signaling pathway
